Set: regulation of microtubule cytoskeleton organization (GO:0070507)
Species: Caenorhabditis elegans
Database: WormEnrichr library Coexpression Predicted GO Biological Process 2018
Set type: genes predicted for the term from their co-expression with genes already linked to it

Genes (65):
zen-4, dpff-1, coh-1, spat-3, hcp-6, cyb-1, hst-6, wrm-1, tba-1, nrde-3, ergo-1, ccr-4, efl-1, lin-54, tam-1, nasp-2, cdc-25.2, mcm-7, swsn-2.2, cdc-14, kle-2, mbk-2, hda-1, ani-1, cdt-1,
sur-2, act-2, cam-1, cya-1, spr-3, cht-1, cdl-1, T19H12.2, swsn-1, lin-53, vps-72, unc-84, mcm-4, icp-1, alg-2, mig-14, ulp-2, ceh-38, top-1, tlk-1, pcn-1, hel-1, mes-4, pig-1, cyk-4,
sex-1, pbrm-1, prp-19, hlh-2, mis-12, jmjd-2, let-418, wdr-5.1, eya-1, mrg-1, rfc-3, gei-4, sup-17, asd-1, lin-66
